Organism: Homo sapiens
Source: miEAA, miRPathDB GO Biological process mature

microRNAs (8):
hsa-miR-144-3p, hsa-miR-146a-5p, hsa-miR-200b-3p, hsa-miR-200c-3p, hsa-miR-34a-5p, hsa-miR-34c-5p, hsa-miR-449a, hsa-miR-5701

microRNA set: atrioventricular valve formation
